Organism: Homo sapiens
Source: Harmonizome dataset TISSUES Text-mining Tissue Protein Expression Evidence Scores
Set type: tissue
Association: protein-tissue associations from automated text-mining of biomedical literature
Measurement: association by text-mining

Genes (204):
OTOF, WHRN, KCNQ4, CTBP2, MYO15A, SYBU, TMC1, CLRN1, SLC17A8, TMC3, CHRNA10, NTF3, MYO7A, MCOLN3, ATOH1, GJB2, PJVK, TMC2, CABP4, SYT2, VAMP1, SLC1A3, SLC7A14, EIF4G2, KCNMA1,
DIAPH3, BSN, ELMOD1, MYO6, ATP2B2, OSBPL6, PLBD1, TMEM126A, BARHL1, ANKRD22, ELMOD2, DNAJC5B, BDNF, GRIA4, CHAT, PITPNM3, CDH23, CHRNA4, SLC26A5, PITPNM2, TIMM8B, OCM2, CABP2, SYP, TWF2,
GDNF, CALB1, MARCHF7, P2RX2, POU4F3, OTOA, FGF20, PVALB, CHRNA9, VEZT, CALB2, PCDH15, CALCA, GJB3, RIMS2, NEUROG1, NLRP4, NOTCH1, NGEF, ESPN, PDYN, GLS, STRC, STRCP1, TMPRSS3,
TRPM4, GRIA1, OLFM1, SYT1, OCM, S100A1, RYR1, KCNMB1, JAG2, GLS2, SLC26A4, TXNRD2, TECTB, CALM3, PLS1, CALM2, CALM1, CNGA4, ATP2B1, WDR1, LSS, JAG1, THRB, CLDN14, PITPNM1,
PROX1, DNAH8, DNM3, PSAP, TRADD, VAMP2, ERC1, RSPO2, PCLO, STT3A, PLCE1, SLC17A7, SLC19A2, DBH, TMPRSS4, RIMS1, MYLK, BSND, PAX2, TECTA, VANGL1, CPLX1, SLC12A7, GLB1, SYT7,
SNN, SOX2, SYN1, PKD2L1, NEUROD1, S100A6, EPB41L1, EMG1, TSPAN1, EEF1A1P6, GAD2, MAP4K4, SYT4, NRTN, SDF4, GAP43, SSTR1, SLC38A1, UNC13B, MIR183, CASP6, MVD, EPS8, CNGB1, TRPM1,
ELP1, DNTT, LFNG, TH, AGO2, BTG3, ACHE, ENO2, EEF1A1, LAMA3, DLL1, TRPC3, NOS1, SSTR2, ADGRV1, DLG3, SLC38A2, DNAJC5, FZD4, NOS3, KLHL2, LSR, SLC18A3, PRDM16, ATP2A3,
FGF2, GFRA1, BIN1, FGF8, USH2A, IGBP1, ENTPD5, DDR1, LMX1A, CASP3, CAMK4, SLC1A1, HPN, PHF12, SDHA, RYR3, GRIA3, ADCY2, FGFR3, NTF4, ARTN, MCOLN1, NEFL, DLG1, MAPKAPK2,
TUBA1A, HSD11B2, ERBB4, SSTR3

Set: inner hair cell
Any of approximately 3,500 hair cells, situated in the organ of Corti, specialized as transducers of sound waves into nerve impulses and believed to encode information about the frequency of sound. So called because they are further from the outside of the cochlea than are the outer hair cells. (BRENDA Tissue and Enzyme Source Ontology, BTO_0003667)
